# SHMT2

Organism: Homo sapiens
Source: Harmonizome dataset NURSA Protein-Protein Interactions
Set type: interacting protein
Association: protein-protein associations by co-occurrence of proteins in complexes recovered using IP-MS
Measurement: protein complex by immuno-precipitation followed by mass spectrometry

serine hydroxymethyltransferase 2 (mitochondrial). This gene encodes the mitochondrial form of a pyridoxal phosphate-dependent enzyme that catalyzes the reversible reaction of serine and tetrahydrofolate to glycine and 5,10-methylene tetrahydrofolate. The encoded product is primarily responsible for glycine synthesis. The activity of the encoded protein has been suggested to be the primary source of intracellular glycine. The gene which encodes the cytosolic form of this enzyme is located on chromosome 17. Alternative splicing results in multiple transcript variants. [provided by RefSeq, Oct 2009] (NCBI Entrez Gene Database, 6472)

Genes (3):
- KIF4A (kinesin family member 4A)
- ZBTB33 (zinc finger and BTB domain containing 33)
- SHMT1 (serine hydroxymethyltransferase 1)

Link: http://www.ncbi.nlm.nih.gov/gene/6472
